Organism: Xenopus laevis
Source: Gene Ontology annotations
Aspect: molecular function
Evidence codes: IEA electronic annotation

Genes annotated directly (1):
- lpcat4.S (lysophosphatidylcholine acyltransferase 4 S homeolog): enables, IEA

GO term: 1-alkylglycerophosphocholine O-acetyltransferase activity
Catalysis of the reaction: 1-alkyl-sn-glycero-3-phosphocholine + acetyl-CoA = 1-alkyl-2-acetyl-sn-glycero-3-phosphocholine + CoA.
Identifier: GO:0047192
Parent terms: is a O-acetyltransferase activity
